GO term: transcription corepressor activity
Species: Drosophila melanogaster
Database: Gene Ontology annotations
Description: A transcription coregulator activity that represses or decreases the transcription of specific gene sets via binding to a DNA-binding transcription factor at a specific genomic locus, either on its own or as part of a complex. Corepressors often act by altering chromatin structure and modifications. For example, one class of transcription corepressors modifies chromatin structure through covalent modification of histones. A second class remodels the conformation of chromatin in an ATP-dependent fashion. A third class modulates interactions of DNA-bound DNA-binding transcription factors with other transcription coregulators.
Identifier: GO:0003714
Synonyms: transcription co-repressor activity
Parent terms: is a transcription coregulator activity
Aspect: molecular function
Evidence codes: IBA biological aspect of ancestor; IDA direct assay; IEA electronic annotation; IGI genetic interaction; IMP mutant phenotype; IPI physical interaction; ISS sequence or structural similarity; NAS non-traceable author statement; TAS traceable author statement

Genes annotated directly (28):
- lncRNA:CR43356 (long non-coding RNA:CR43356): enables, IDA (has input DRM complex) PMID:39514671
- Smr (Smrter): enables, TAS PMID:10920384
- Bin1 (Bicoid interacting protein 1): enables, IGI with Kr PMID:19049982; IEA; IBA
- lncRNA:SMRG (Scutellar Macrochaetes Regulatory Gene): enables, IMP (has input E(spl)mbeta-HLH) PMID:30526271
- emc (extra macrochaetae): enables, IDA PMID:7821225; IBA
- Coop (Corepressor of Pangolin): enables, IDA (part of negative regulation of canonical Wnt signaling pathway; has input pan) PMID:20439429
- insv (insensitive): enables, IPI with Su(H) PMID:21765394; IEA; IBA
- LKRSDH (Lysine ketoglutarate reductase/saccharopine dehydrogenase): enables, IMP (part of negative regulation of ecdysone receptor signaling pathway) PMID:18695041
- Art1 (Arginine methyltransferase 1): enables, IPI with EcR, negative regulation of transcription by RNA polymerase II PMID:18468516
- H (Hairless): enables, IGI with Su(H) (part of negative regulation of Notch signaling pathway; occurs in CSL-Notch-Mastermind transcription factor complex) PMID:21737682; IDA PMID:7958912
- sna (snail): contributes to, IPI with ebi PMID:18309295
- rept (reptin): enables, IMP PMID:11080158; IMP PMID:16087886
- HDAC1 (Histone deacetylase 1): enables, NAS PMID:11691830; IPI with kay PMID:16391236
- CtBP (C-terminal Binding Protein): enables, IDA PMID:10982842; TAS PMID:11691830; TAS PMID:12508276; IMP PMID:16710294; 2 more
- CoRest (CoRest): enables, IDA PMID:15306652; IBA
- Gug (Grunge): enables, IDA PMID:11792320; IGI with eve PMID:11792320; IDA PMID:16481466; IBA
- alien (alien): enables, IDA PMID:10207062
- per (period): enables, TAS PMID:12486701
- edl (ETS-domain lacking): enables, IPI with pnt (part of negative regulation of epidermal growth factor receptor signaling pathway; has input pnt) PMID:12874129; IDA PMID:29869981
- sbb (scribbler): enables, IDA PMID:17503969
- shn (schnurri): enables, IDA (part of BMP signaling pathway; has input brk) PMID:12705870; IDA (part of BMP signaling pathway) PMID:17008448; IEA
- Ote (Otefin): enables, IMP PMID:18410727
- acj6 (abnormal chemosensory jump 6): enables, IGI with vvl PMID:1673230; IPI with vvl PMID:1673230
- e(y)3 (enhancer of yellow 3): enables, IMP (occurs in heterochromatin) PMID:15616585
- Rbf2 (Retinoblastoma-family protein 2): enables, IPI with E2f2 PMID:12234932
- MBD-like (Methyl-CpG binding domain protein-like): enables, IDA PMID:11606202
- gro (groucho): enables, IPI with hry PMID:10213677; IGI with E(spl)m7-HLH PMID:12466194; IDA PMID:19460168; IGI with pan PMID:9783586; 1 more
- G9a (G9a): enables, IDA (has input CG11247; part of negative regulation of transcription by RNA polymerase II) PMID:39571581

Genes annotated directly: enables, IEA (4):
- CG5446 (uncharacterized protein)
- CG8569 (uncharacterized protein)
- Elba1 (Early boundary activity 1)
- Elba2 (Early boundary activity 2)

Genes annotated directly: enables, IBA (18):
CG14073 CG1620 CG16779 DMAP1 jub MTA1-like Mybbp1A Pits Sap30 Sirt1 Sirt6 Tob twz uri ush Uxt Vhl Zmynd8

Genes annotated directly: enables, IEA; IBA (6):
- CG13293 (uncharacterized protein)
- CG3815 (uncharacterized protein)
- CG6843 (uncharacterized protein)
- ebi (ebi)
- nvy (nervy)
- Sin3A (Sin3A)

Genes annotated directly: enables, ISS (4):
CG10631 CG13287 CG17568 CG4872
